Organism: Homo sapiens
Source: singleCellBase
Tissue: Cerebrospinal fluid

Markers, PMID 31937773 (2):
- GNLY (granulysin)
- NKG7 (natural killer cell granule protein 7)

Markers, PMID 31937773 (2):
- GNLY (granulysin)
- NKG7 (natural killer cell granule protein 7)

Markers, PMID 32859762 (2):
GNLY, NKG7

Cell type: Natural killer (NK) cells, Cerebrospinal fluid
Papers: Integrated single cell analysis of blood and cerebrospinal fluid leukocytes in multiple sclerosis | A pathogenic and clonally expanded B cell transcriptome in active multiple sclerosis
